M1AP (Homo sapiens): relations recorded in curated interaction databases

M1AP interacts with AMZ1 (BioGRID) [PMID 33961781]; BAHD1 (IntAct/BioGRID) [PMID 32296183]; CRX (IntAct/BioGRID/HPRD) [PMID 16189514, 32296183]; CWF19L2 (IntAct/BioGRID) [PMID 32296183]; DES (IntAct/BioGRID) [PMID 32296183]; GOLGA6L9 (IntAct/BioGRID) [PMID 32296183]; KLHL34 (BioGRID) [PMID 33961781]; LMNB1 (IntAct/BioGRID) [PMID 32296183]; OTX1 (IntAct/BioGRID) [PMID 32296183]; OTX2 (IntAct/BioGRID) [PMID 32296183]; PLEKHA2 (IntAct/BioGRID) [PMID 32296183]; POLR3GL (IntAct/BioGRID) [PMID 32296183]; SIAH1 (IntAct/BioGRID) [PMID 32296183]; TRIP13 (IntAct/BioGRID) [PMID 25416956]; UBL3 (IntAct/BioGRID) [PMID 32296183]; ZNF740 (IntAct/BioGRID) [PMID 32296183].